Organism: Caenorhabditis elegans
Source: WormEnrichr library Coexpression Predicted GO Biological Process 2018
Set type: genes predicted for the term from their co-expression with genes already linked to it

Genes (200):
aat-5, abts-3, acr-12, acy-1, acy-2, acy-3, aex-3, aex-6, amt-3, avr-14, avr-15, bug-1, cab-1, cal-4, camt-1, cca-1, ccb-1, ccch-1, cccp-1, cdk-14, cdka-1, ceh-18, cha-1, che-12, che-3,
ckk-1, ckr-2, cle-1, clip-1, cmk-1, cpna-5, daf-5, daf-7, dat-1, dgk-1, dlk-1, dop-2, dop-3, dop-5, dyc-1, dyn-1, eat-4, egl-10, egl-19, egl-2, egl-21, egl-30, egl-8, exc-7, F10E7.9,
F21D12.3, feh-1, flp-1, flp-18, flp-9, frm-3, gar-1, gar-2, gar-3, gbb-1, gbb-2, gcy-18, glc-3, glr-1, glr-5, gnrr-4, gpa-3, gpa-7, gpcp-1, gsa-1, hda-4, hif-1, hlh-30, ida-1, inpp-1,
ist-1, jnk-1, jph-1, kcc-2, kin-1, kin-2, kin-29, kin-36, klu-1, klu-2, kvs-1, lgc-38, lgc-39, lgc-4, lgc-46, lgc-50, lgc-56, lgc-58, lin-14, lin-2, lin-59, lite-1, lron-14, M03C11.1, madd-4,
marc-5, mec-1, mec-18, mec-2, mec-4, mec-7, mec-9, mef-2, mgl-2, mgl-3, nac-3, nca-2, ncx-4, nhr-3, nlg-1, nlp-14, npr-16, npr-18, npr-28, npr-3, olrn-1, pac-1, pde-1, pde-3, pde-4,
pdfr-1, pkc-1, plc-1, ptb-1, ptl-1, ptp-3, qui-1, rab-3, ras-1, rbf-1, rga-6, rimb-1, sad-1, saeg-1, sbt-1, scd-2, sem-4, ser-2, slo-1, slo-2, sma-9, snet-1, snf-11, sng-1, snt-1,
snt-4, soc-2, sol-1, sulp-1, svh-5, syd-1, tag-180, tax-6, tbc-16, tbc-18, tbc-8, tig-2, tmc-1, tom-1, tpa-1, trk-1, trp-1, trp-2, twk-17, twk-43, twk-8, tyra-3, ubc-17, unc-10, unc-103,
unc-104, unc-13, unc-14, unc-16, unc-17, unc-18, unc-2, unc-25, unc-36, unc-41, unc-43, unc-47, unc-49, unc-53, unc-58, unc-7, unc-73, unc-77, unc-79, unc-80, unc-82, unc-9, unc-96, Y42A5A.1, zfh-2

Set: short-term memory (GO:0007614)
